collateral sprouting in absence of injury
Danio rerio, ZFIN single-gene phenotypes, by affected structure or process

The process in which outgrowths develop from the axons of intact undamaged neurons.

Identifier: GO:0048669
Parent terms: is a collateral sprouting
Aspect: biological process

Genes whose perturbation gives this phenotype (3):
- tot: (process quality) tot<p5THBD/p5THBD> ZDB-PUB-130201-23; (increased occurrence) tot<p5THBD/p5THBD> ZDB-PUB-130201-23; (premature) tot<p5THBD/p5THBD> ZDB-PUB-130201-23
- plxna3 (plexin A3): (premature) plxna3<p55emcf/p55emcf> ZDB-PUB-130201-23
- robo2 (roundabout, axon guidance receptor, homolog 2 (Drosophila)): (increased occurrence) robo2<ti272z/ti272z>; a128Tg ZDB-PUB-120106-15
